Organism: Mus musculus
Source: singleCellBase
Tissue: Gland

Markers, PMID 30089273 (1):
- Creb3l2 (cAMP responsive element binding protein 3-like 2)

Markers, PMID 30089273 (3):
- Csn3 (casein kappa)
- Krt8 (keratin 8)
- Cd14 (CD14 antigen)

Cell type: Alveolar cells, Gland
Subtypes: Alveolar precursors
Papers: Single-Cell Transcriptomes Distinguish Stem Cell State Changes and Lineage Specification Programs in Early Mammary Gland Development
